ceh-48 (One cut domain family member) (part 2 of 4)
Caenorhabditis elegans, TF2DNA, genes with a predicted binding site upstream

Predicted targets, continued:
H01M10.1, R07E5.15, sri-29, T21C9.9, K07E12.2, sdz-30, C16C10.4, oac-22, arf-6, C47G2.4, mcm-10, C31B8.9, dus-2, R13H4.7, B0252.1, Y59A8B.21, fem-2, Y47H9C.1, vps-8, C17G10.6, ZK1098.9, K10D11.3, srsx-34, cnt-1, T25G3.1,
clec-55, maoc-1, K07F5.17, F34D10.3, cdf-2, lrpr-1, sup-46, snr-4, F18A11.3, cnnm-5, srx-34, Y41D4A.6, R02D3.8, pig-1, F25H2.4, R144.6, C03A3.2, Y75B8A.18, C26C6.9, C14A11.6, sna-1, drr-2, ribo-1, 21ur-4153, C09G12.17,
F55B11.3, lmd-5, K05F1.9, Y66A7A.9, sri-74, C23H4.6, poml-4, R74.8, C55A6.7, catp-7, cey-4, dml-1, srh-192, ceh-45, F22B5.10, K03B4.9, F58D12.5, B0391.3, far-5, F19F10.1, ZK909.3, ZC434.4, acdh-2, col-141, ZC266.1,
K07H8.5, otpl-7, glam-1, ZC412.8, F55H2.8, tbce-1, nhr-147, R10H1.1, C18H2.5, F54F2.6, K05F1.8, exc-14, F36F2.7, clec-90, pik-1, F54D11.3, B0205.12, cdc-5L, ztf-3, fmo-1, atg-10, clec-159, R166.2, C09E7.5, str-175,
F22D6.9, K09A9.6, fbxa-127, prx-5, str-193, fbxb-61, C53D5.1, Y65A5A.24, fbxa-89, F09C6.13, F27E5.7, cyp-25A2, ZK1251.3, Y69A2AR.1, apt-9, C25G4.3, vps-22, C29E4.15, sphk-1, Y116F11B.6, bbs-9, W04E12.2, F54D5.3, F54C4.4, rpl-42,
zip-5, vacl-14, cerk-1, skr-21, T25B2.3, git-1, insc-1, C36B7.8, oxi-1, F49E8.7, vha-6, gar-1, cfi-1, T24A6.16, ZK287.4, pssy-1, rgs-7, sto-3, fbxa-80, ZK829.9, F48G7.8, C16C8.17, Y92H12BL.4, T23E7.2, sym-3,
cec-6, algn-7, sds-22, srj-14, str-99, T28F4.3, C09G9.8, Y46G5A.22, cpg-24, nep-23, appg-1, W05H7.2, C01B9.1, ZK637.12, T19D12.3, F13C5.5, sri-34, mdt-26, msp-77, C56G2.9, B0361.11, ndrr-1, snt-6, C44H9.7, blos-8,
npp-24, F34D6.1, abu-15, col-84, rhgf-1, eri-7, ZK938.10, C28C12.12, hecd-1, aka-1, clec-158, sod-2, fbxa-41, tes-1, wdr-12, ekl-5, sri-28, ZC262.5, F35E12.2, ZC449.8, M57.3, nfi-1, glod-4, mec-1, skr-10,
T21G5.2, sqv-8, sprr-2, dnj-13, cyp-14A1, mrpl-10, F55A3.2, nhr-87, W05H9.2, srw-109, K11D12.11, rpi-2, snrp-27, ZK616.8, C14A4.7, Y55B1AR.4, C17E4.2, Y53C12A.3, str-196, col-143, F20G2.2, Y57G11C.18, dgat-2, R09E10.13, C30G12.2,
mstr-2, citk-1, ZK892.6, Y47G6A.18, F35B3.1, C39E6.2, W06G6.20, C47A10.12, acl-5, fbxa-172, F27C8.3, gldi-3, zip-1, sri-48, clec-142, fbxb-114, R07E4.3, dnj-28, chch-3, akap-17A, W05B10.6, pbs-1, eme-1, srd-3, otub-2,
gtnt-19, C17E7.9, F23H12.5, dyf-17, kin-19, T04C12.9, flap-1, F40H6.6, srh-45, ints-5, cec-3, snpn-1, C45E5.1, npr-31, cutl-3, C11D2.3, grl-10, tag-266, C32E8.1, clh-1, W05E10.5, mrpl-4, slc-25A26, M05D6.5, W07G1.7,
fbxa-145, T27E7.9, xpo-7, F55E10.4, F22E5.7, oct-1, C14A4.8, srd-32, Y73F8A.15, gldi-10, C05E4.15, H40L08.3, npr-4, C07G1.7, D2030.2, F57C2.4, srh-135, rskn-2, T04D3.8, rimb-1, F01D5.8, cyp-13A6, F18E9.4, F14D2.5, K02E11.6,
Y53H1A.7, math-40, sru-3, arrd-24, riok-1, fbxb-58, T06F4.1, srh-183, C17A2.4, nlp-62, srt-45, ptp-5.2, nhr-13, nhr-242, Y62H9A.14, T22B2.1, W10G11.17, fbxb-16, C04F5.8, F52H3.6, T11F9.13, F46F5.12, nas-19, gst-5, K09C8.2,
F02H6.71, K01B6.4, irld-57, srh-136, ZK721.4, srh-32, rnp-2, lgc-1, bath-40, F26F2.2, vab-10, unc-1, T06H11.2, edc-3, pud-1.2, C44B11.6, shc-2, clec-79, mec-10, srh-199, F21D9.11, R13D11.10, T09A5.14, C52E2.5, rtkn-1,
Y50D4B.6, aakb-2, npp-1, Y57G11C.8, C37C3.10, C26D10.6, irld-67, rnf-1, E04F6.6, pcp-2, F35C5.1, F40F12.3, vps-4, F28H7.2, lipl-7, nhr-161, C07A9.9, str-84, mrpl-35, mina-1, Y105E8A.28, Y71G12B.22, nep-13, F10G7.5, str-149,
F58F12.1, C35D6.4, poml-1, E03H12.7, tmem-39, srd-60, sre-5, C34C6.10, fars-2, lelo-2, srh-245, W03G11.2, R13D11.11, C08E3.14, ptr-22, popl-5, rpn-6.2, trpp-5, ace-2, rme-8, T03E6.8, lpd-9, K09F5.1, anoh-2, str-209,
sre-56, Y48G10A.6, C17C3.5, sru-7, hasp-1, ZK666.12, Y113G7C.1, F46B3.14, pqn-48, rha-1, atg-4.1, str-254, kcc-3, F22D3.4, ZK616.61, ctl-3, col-69, Y46H3C.5, ttb-1, mrps-35, chtb-2, F07F6.2, ads-1, mlc-5, Y23H5A.2,
M01H9.2, nhr-189, C09E7.8, T11G6.5, str-60, F54D5.4, acdh-12, ced-12, Y54G2A.52, sygl-1, bath-41, ptr-21, fkh-3, sft-4, F28B1.5, Y116A8C.19, crn-4, T09B9.4, F28F9.3, syf-2, H04M03.3, R08B4.3, chil-8, col-110, ttr-22,
F54D5.9, F14H12.8, T10B5.2, C25E10.13, fbxa-46, C09F9.1, chc-1, col-104, sur-7, nekl-3, clec-98, ugt-16, Y45G5AM.4, F38B7.3, cyp-35B2, K09C4.6, C29A12.6, ubc-19, Y50E8A.2, C16C8.14, nlp-61, F17E9.16, nol-56, K04G2.7, snf-5,
F40G9.17, Y54E10BR.2, kgb-1, B0507.4, F20D6.10, fbxc-30, mcat-1, cdc-14, vps-33.2, pals-34, nbet-1, F10G8.9, srh-47, Y57G11C.499, ddx-27, unc-73, acd-1, srh-171, T16G12.9, W03C9.8, C01G10.4, R102.10, ama-1, col-165, Y45G12C.11,
hil-1, prom-1, srh-42, thoc-2, F32D8.3, cyn-7, rfip-2, chk-2, F26F2.11, cht-5, lin-40, F54D1.1, ZK822.10, srh-187, E02H1.1, ZK185.3, gtnt-52, srz-79, fbxl-3, C33A12.19, flp-2, rig-6, hlh-10, T27A3.5, C33D3.3,
let-716, R08A2.1, F52D2.7, C34D4.3, C48B4.3, spe-43, ZK783.3, gly-14, mel-26, Y47H10A.3, usp-33, cyp-34A1, B0403.6, frpr-9, F10G2.2, C17H12.11, sra-31, mrps-31, math-5, Y45G5AM.7, Y38E10A.24, T22D1.5, F47D12.9, aqp-8, srw-23,
fil-1, fipr-27, R13A1.3, F17H10.4, C53D5.3, mtrf-1L, F36D4.7, F10E7.1, nlp-32, akir-1, T02D1.4, Y19D10A.5, Y82E9BR.10, C05B5.12, gldc-1, alh-1, cogc-6, F11A5.13, F58D5.7, grd-1, glr-7, sru-37, cic-1, ptr-13, F36D4.5,
vps-15, K09F6.9, Y45F3A.9, mcm-3AP, K09D9.9, T16G12.10, pqn-15, K07A1.10, frpr-15, F23F12.13, C06C3.3, C28D4.5, srw-89, C10B5.3, F33H2.2, csk-1, efn-2, F28C6.8, hmt-1, ttr-56, hgap-2, ugt-31, Y39A3B.3, try-6, gln-1,
scbp-2, try-14, K04G2.12, scav-1, C17H12.2, 21ur-14777, srg-34, gvd-1, nspd-8, aass-1, Y45G12C.16, slfl-4, C08B6.2, his-74, ubc-8, nssp-88, C06A12.3, cutl-16, Y39B6A.30, R05D3.12, skr-9, F22E5.21, clec-1, rpl-32, aspm-1,
Y69A2AR.32, lpd-5, E02H9.3, aps-3, clec-150, grl-1, F19B2.7, lbp-1, rab-21, srh-120, Y39B6A.25, lin-42, K12C11.6, C01G10.6, K01D12.8, C34D10.1, unc-45, mltn-12, eaf-1, ZK355.8, eri-6, C54E4.1, elc-1, Y43D4A.4, mcm-7,
memi-3, marc-6, fbxc-36, W03G1.8, tost-1, Y13C8A.1, C07B5.2, lgc-49, taf-3, C28H8.2, B0207.9, igeg-1, apa-2, sec-61.A, arrd-27, C04F1.1, nmad-1, pph-4.1, catp-5, grl-25, C26F1.1, F14H8.8, gnrr-6, T10F2.5, C13C4.7,
T27F7.12, snap-1, B0524.3, F54F12.2, lhfp-4, F41C6.7, R06C1.4, F11C1.7, K06G5.3, fbxa-143, cdk-5, sru-23, F16D3.6, ints-11, irg-7, ZC443.1, sra-36, tlk-1, nhr-28, str-83, cyy-1, Y38A10A.7, kqt-1, T21H3.5, Y104H12D.2,
C09B7.2, grl-9, apy-1, famh-161, pzf-1, abf-6, cyn-8, F21E9.6, C01C4.2, acl-8, F56F4.4, H03G16.6, rde-8, C33F10.4, Y38C1BA.1, hsp-16.2, C27D8.4, dcar-1, F07B7.8, F46C5.1, mrpl-40, Y66D12A.1, ape-1, ctn-1, C26B2.2,
C50H2.5, set-13, T06C12.9, K06H6.5, hic-1, 21ur-15405, F54B11.7, nspf-2, meg-3, C13F10.6, R07B1.13, set-26, srbc-34, nspe-1, flp-8, nhr-38, C37C3.1, pnc-1, thum-1, srx-112, nfm-1, F55E10.2, C27A2.12, his-3, Y4C6A.1,
cyd-1, nhr-141, nas-36, maa-1, nhr-220, nhl-1, M01F1.4, C08F11.7, srx-4, fbxa-209, ttr-58, Y53G8AM.6, ZC8.6, C24A3.9, rpb-7, K08B12.1, C14C11.2, C14C11.1, dbd-12, fbxa-210, K03B4.1, bed-1, srg-11, pph-4.2, Y82E9BR.7,
str-6, bath-9, C44H9.5, Y48G1BL.6, cblc-1, C32H11.11, T11F8.5, ZK1320.5, str-30, algn-12, col-132, srx-102, pqn-67, T05C12.4, ztf-26, C50F4.4, let-70, col-76, col-178, sdz-16, npr-29, fbxb-12, pmt-2, kel-20, Y7A5A.9,
C50F2.1, W03F8.4, tam-1, F31E8.1, Y5F2A.4, C53A5.17, tax-2, gst-26, T02B11.6, fbxa-1, mdh-2, rpl-13A, nsph-1.2, R04B3.1, let-2, F53B6.5, tba-6, Y66D12A.19, K08H2.5, nas-16, arx-6, F53C11.5, arp-6, glb-7, ida-1,
mlcd-1, T27A8.2, irld-12, T25G3.3, B0511.12, F15G9.6, ZC196.2, F59A6.2, R11F4.2, btb-15, wdr-23, K07B1.7, fbxb-99, str-162, T10C6.2, ahr-1, C54A12.3, R04B3.2, T02E1.7, E03G2.1, hsr-9, F57A8.10, Y55F3BL.4, F13A7.1, C48B4.6,
C01A2.4, rpb-3, Y54F10BM.3, tufm-1, wah-1, W03G9.10, T06E6.10, T06A10.106, T11G6.7, dpy-17, ZK1098.11, C17D12.9, evl-14, T21C9.13, txdc-17, tbx-8, ugt-32, F13D11.4, tmed-4, nspb-7, rbm-22, C46G7.1, T05F1.9, nasp-2, orc-4,
adpr-1, glna-1, ZK1307.9, Y69H2.15, F19C6.5, sdpn-1, C32E12.1, tag-353, F09E5.12, C18H2.4, dlc-1, C53D6.10, H12D21.9, F47D12.6, F23C8.12, Y39B6A.37, eak-4, sri-32, fubl-3, Y62H9A.4, T22E5.6, T13F3.6, irld-26, str-231, T08B2.15,
fbxa-29, Y7A5A.2, D1081.5, srx-32, cyp-13A5, rhy-1, nhr-192, F56D2.5, T13C5.3, R07E4.5, tbb-1, F16H6.6, F36H1.12, Y53G8AR.5, C54D10.5, fbxc-42, fbxb-50, mutd-1, M02E1.1, cnt-2, F28D9.4, T25E12.16, clec-170, acr-10, sid-2,
lhpp-1, F11E6.11, T21C12.4, F35C5.4, nmat-1, bath-42, ccct-1, jmjd-3.2, rpn-2, col-125, dnc-5, F56H1.10, tps-2, srg-42, srx-26, C35D10.10, Y54E10BL.3, W09H1.4, cyp-33C8, str-229, Y75B12B.8, T01C8.3, F54D10.4, ccdc-149, T28B4.2,
F32D8.14, Y108F1.5, F35H10.10, fbxc-31, C34B4.4, eif-3.I, fbxb-10, ubq-1, Y73F8A.10, Y87G2A.20, F58H1.6, ttr-47, W09C3.3, apd-3, mrpl-41, T05C3.2, srsx-29, C16C8.21, W09D6.5, Y71F9B.1, cpg-7, C26C6.4, B0348.2, szy-2, ain-1,
mrg-1, T21B10.3, ZK1225.1, taf-2, C15F1.8, srab-3, rog-1, oac-38, B0286.1, C49A1.10, sru-27, dro-1, chil-23, F58D5.3, dot-1.5, F59B1.8, nhr-170, T24D1.2, C07E3.9, gtnt-15, tre-5, K10G4.3, gba-1, Y43C5A.2, fbxa-57,
kreg-1, sru-20, gcp-2.2, zhp-2, Y57E12B.4, srsx-26, fbxa-139, nhr-42, plst-1, Y106G6H.9, zip-11, C37E2.2, dhs-5, nars-1, fbxa-8, R05D7.1, rpa-3, phf-10, dlc-3, parp-2, K10C3.5, Y57A10A.24, srw-121, tag-321, mspn-1,
srx-110, anmt-3, F08D12.7, ZK688.5, hgrs-1, dpf-5, fog-2, pqn-36, F49H6.17, clp-10, sut-1, F17B5.4, ztf-8, snpc-1.1, F01G10.10, nlf-1, H01G02.1, sem-5, mps-1, K07F5.6, Y51H4A.937, cest-5.1, C55C3.1, clc-25, rpl-10L,
nsph-4.3, Y105C5A.1269, C28G1.10, C53D6.5, fcho-1, gsk-3, W02C12.2, C53D6.6, R03H10.2, vit-6, fbxa-159, F19B10.13, brd-1, F54F12.1, F42G8.8, ncam-1, F39G3.4, F01G10.6, tpxl-1, W03B1.5, dnj-19, tub-2, scrm-7, irld-28, gcn-2,
tag-322, dnj-16, W05B10.3, C17B7.10, C50F4.6, C54F6.18, T25B9.11, dsbn-1, Y38E10A.28, C30B5.6, M153.5, clec-218, hil-8, T26E3.10, tsen-34, nep-10, hhat-1, pold-1, Y82E9BR.1, H25P19.1, mtx-1, tsp-11, mrt-1, twk-13, nhr-136,
C14C6.7, Y106G6D.8, Y45F10A.7, daf-15, K05G3.2, Y22D7AL.7, ZC449.4, F40H3.3, K09H11.10, col-51, C44B11.1, twk-24, glrx-21, C02F4.4, col-50, srg-27, F53G12.11, exo-3, F35H8.1, C28G1.6, F15H10.9, C08B6.8, mrps-15, C54F6.16, rsr-2,
C34B4.2, EGAP9.3, C23H5.12, rps-28, parn-2, rpl-38, Y43F8B.29, ugt-3, saps-1, Y37H2A.12, sdz-19, ndua-7, emb-8, C54D10.10, F35D2.2, T24G10.2, ZK1307.7, cht-2, T05A7.7, Y73B6BL.28, bath-45, F37A4.4, lgg-2, mrp-1, daz-1,
sri-13, Y69A2AR.25, mtss-1, lad-2, F59A3.2, R148.4, Y39A1A.27, syf-1, gly-7, toca-2, F43H9.3, hpo-31, eelo-1, Y24D9A.6, K05C4.5, ztf-20, C34E11.2, fbxb-66, moe-3, slo-2, C51E3.10, adbp-1, ZK1248.19, R107.5, sdha-1,
C52E2.2, Y52D5A.2, tac-1, npp-23, F45D3.1, frm-5.2, C01G6.3, fkb-8, C46C2.6, W06D11.1, Y65A5A.2, fbxa-54, T24E12.1, slc-25A18.2, C04C3.7, F28C6.5, syx-17, lmd-1, mam-7, Y81G3A.4, ZK546.7, mks-2, F16G10.13, gcp-2.3, ZK112.5,
cht-3, T10C6.10, spt-16, F17A2.4, Y73E7A.3, F28F5.6, wdr-5.2, cyn-3, B0365.9, C49C8.2, ZK792.7, bigr-1, set-19, Y32H12A.8, VB0395L.1, fut-5, B0034.5, pho-9, C24B5.4, K06H6.2, R07C12.4, calu-2, K07B1.8, T01D3.3, glt-7,
C16C4.1, rom-1, ptc-3, nhr-127, T07D3.3, idpp-6, ZK973.1, rab-35, mom-5, ZK1321.1, str-77, anr-11, C48D1.1, F33E11.3, F58E6.6, M05B5.7, pdpr-1, srg-25, H12D21.3, lron-7, str-19, K05F6.12, K12H6.5, acp-5, trxr-2,
H12D21.6, T07F12.2, syp-2, abhd-5.2, ptb-1, kin-6, sod-1, Y61A9LA.10, str-61, his-53, hmg-3, lpr-3, tra-1, F36A4.3, F08D12.4, mrps-17, tlf-1, chil-9, F35G2.1, atrn-1, catp-1, C25G6.3, pgp-7, F46A9.1, D2005.6,
str-82, T11F9.10, nhr-62, F36H5.13, clec-72, srh-76, rpl-34, gst-8, ptr-23, R10H10.4, T05F1.2, set-27, rac-2, rpn-1, dhhc-6, ufc-1, K11H12.1, egl-3, srh-33, pak-2, fars-1, gst-11, F59F5.5, C10C6.13, F08H9.2,
Y39F10C.2, clec-11, ess-2, cfim-2, Y54G2A.27, lgc-15, his-22, C47E12.14, rfgp-2, ttbk-4, ZC434.8, ska-1, srxa-7, acds-10, C09G4.4, crn-5, dna-2, fbxb-77, C54F6.5, nhr-229, pfn-1, ent-4, F35H8.2, col-35, T01B7.13,
K03A11.1, K08D10.9, fbxc-48, spex-3, cyp-13A3, F41E6.12, C10G11.10, T26H5.11, pgap-1, R11D1.1, gpi-1, madf-10, hrpf-2, gipc-1, str-106, C18D11.7, lin-45, Y60A3A.19, M151.7, pyr-1, Y43F8C.7, imb-3, cam-1, F36D3.8, F49F1.10,
F46B6.4, bcl-7, C18H2.3, lntl-1, K10D2.8, F21A9.2, nhr-146, thn-6, BE10.1, srj-54, clec-149, C29A12.22, F59C12.3, best-5, wbp-2, chil-24, T19C9.8, F32H2.6, Y37F4.6, C53A3.3, pccb-1, vnut-1, lmd-4, K05C4.10, bpl-1,
col-146, cept-1, C33E10.8, nhr-257, Y54G9A.9, T12B3.2, alg-3, srx-7, heri-1, Y47C4A.1, H31G24.3, memi-2, slc-46A, zipt-1, clh-6, nhr-156, Y40A1A.1, K01A2.3, ceh-84, C12D8.21, B0281.3, C16C8.19, Y68A4A.13, srr-10, Y67A10A.7,
str-220, rpb-6, F26E4.7, pept-3, C50D2.7, kynu-1, gpa-1, oma-1, osta-2, F22G12.3, srt-35, R05H5.3, rnf-126, clec-256, T11F8.1, cdl-1, pycr-4, subs-4, che-3, C05C10.3, C25H3.14, F53A10.2, prp-39, srb-1, rpy-1,
dmsr-4, rexd-1, unc-61, tag-343, T25E4.2, dnj-9, ZK507.3, C05A9.2, D2024.10, mua-3, btb-2, abhd-11.1, tin-44, sop-2, str-228, 21ur-9334, kcc-2, swsn-6, F59E11.2, sucg-1, Y71H2B.5, T02D1.8, F09F9.1, dohh-1, F43G6.7,
spig-18, Y51H4A.5, nrx-1, clec-143, T19H5.6, D1086.12, sre-36, T28D9.4, air-1, D1086.2, K04C2.8, R05F9.9, F47B8.8, kap-1, C24B9.3, Y50D4B.4, str-173, F36H9.1, F21C10.9, tag-124, taf-7.2, Y25C1A.8, Y73C8B.2, Y38E10A.20, T11F8.2,
ugt-4, K08F4.5, rpn-12, ilkp-1, rfk-1, B0024.15, obr-4, Y59A8B.8, cyp-35B1, C14C10.2, B0563.5, srw-90, abhd-12, bus-12, C33A11.2, Y73B6A.6, F32B4.5, Y39A1A.3, C23F12.3, T28F4.4, sedl-1, fbxa-94, Y102E9.3, bmk-1, T28B11.1,
Y37A1A.3, F23F1.4, vmo-1, ctsa-3.2, rde-2, ZK809.5, str-223, oac-10, uri-1, K05F6.8, fbxa-37, F23C8.8, kel-10, col-151, pqn-22, ttr-54, vps-36, C28H8.3, prx-6, F21C3.6, Y54E2A.4, perm-5, H02F09.2, ooc-3, F56C3.1,
K12H4.6, fkb-1, gst-1, K08D9.5, Y92H12A.5, C04C3.9, F21C10.11, T25B9.5, trx-5, Y48G1BL.7, mfsd-8.3, str-74, T20F5.8, H12I13.2, K08D8.9, F36D1.9, irld-50, ttr-20, goa-1, W02G9.10, W04B5.2, nep-22, ule-3, C49C8.1, C03H5.5,
ZC15.3, B0035.15, Y94H6A.5, C24H11.1, F10D2.12, Y6E2A.4, F56C4.4, Y71H2AM.6, nhr-98, Y53H1B.4, sknr-1, T23B5.3, Y46G5A.36, ZC178.2, C06H5.13, T25G12.1, Y51H4A.938, ztf-11, F48E8.8, Y51H4A.23, pros-1, gfi-2, F41C3.2, F55C9.11, C56A3.5,
clec-175, chil-6, F53F1.3, C33E10.5, sel-7, vha-15, srd-73, clec-77, Y71F9AL.2, ubc-25, kin-10, F37C12.10, cul-3, dod-18, fbxa-98, B0205.1, ncx-1, F38H12.5, nspa-5, vps-39, rps-26, slc-30A5, nhr-196, tli-1, ins-34,
K08C9.7, nhr-157, skpo-2, F57G12.1, F44E2.10, ostf-4, fbxb-93, mct-5, C01G10.1, H40L08.1, abcx-1, sago-1, vha-3, T26C11.4, glf-1, ZK938.1, 2RSSE.2, cutl-21, srw-30, arl-5, fbxa-2, F20B6.9, ZC328.5, ccnk-1, npr-32,
srh-55, srh-100, nhr-159, F14B8.5, har-2, C05B5.5, T02G6.2, fbxa-26, Y22D7AL.16, nas-12, pqn-24, gtnt-18, F44E5.5, T26E3.8, C34F6.10, spp-21, F36H5.9, dmsr-11, Y73B6BL.20, K04D7.6, F23F12.3, F22D6.8, dec-7, F46B3.15, mrps-21,
Y15E3A.5, ipla-4, bath-24, srbc-66, twk-45, F12E12.1, phdh-1, dpf-4, H41C03.3, vha-17, wrm-1, dyf-2, Y54F10AM.6, dyf-13, C40H5.2, tat-2, pap-1, pept-1, crmb-1, erp-44.2, Y32H12A.1, T26A5.2, Y38H6C.25, F49D11.4, adk-1,
Y1A5A.2, rps-8, zip-3, F58F9.10, K02E7.10, mks-6, spe-10, klp-3, rsp-2, C50F4.9, C17E4.1, C32D5.8, C39B5.6, K06H7.8, aat-9, fbxb-48, ZK418.13, spsp-1, sys-1, ivd-1, adh-5, M04G7.1, cwf-19L1, jmjc-1, acs-13,
W04E12.3, H16D19.3, H43I07.1, prmt-9, his-72, T28A11.6, B0228.9, H12I13.1, srh-279, skp-1, F36G3.1, C24A11.6, vab-1, Y45F10C.4, fbxc-1, C33C12.10, twk-10, B0273.115, serr-1, gldi-8, scl-27, H20J04.4, Y47G6A.29, C50B8.6, cit-1.2,
npr-39, C10G8.2, nfki-1, K09C8.7, F52G2.3, K09F6.4, pot-2, F59B8.1, cyp-33A1, W08E3.4, F40G12.2, elp-1, ptp-3, che-2, C17H11.5, K02D10.8, sri-31, K03D3.5, act-3, Y24D9B.1, timm-17B.2, R07B7.10, clec-183, B0524.2, T22C1.5,
F26D2.16, abt-5, sru-8, K09D9.11, Y94H6A.3, nhr-212, B0035.18, gid-2, F56D5.9, K01G5.10, ZK180.5, srg-57, bath-26, ZC443.7, bar-1, F07H5.7, F33D11.1, fubl-2, rpl-29, 6R55.2, let-99, F20D6.12, R02E4.3, msh-4, tmem-132,
rad-54.L2, F49C12.7, egal-1, F57G4.11, F32D1.7, fbxb-39, C18D4.8, ZK856.18, bath-7, abcf-3, F45E12.6, T28H10.1, iff-1, C46H11.3, efhd-1, F58F6.5, ula-1, F22B5.5, eak-6, F47G9.6, Y40A1A.2, tmc-1, mau-8, spr-2, F26D11.4,
lpr-2, scrm-3, ntl-2.2, exos-4.2, C34C12.7, tag-293, flp-13, lido-3, try-10, R11D1.4, F47B10.8, gtnt-49, arr-1, Y45F10D.6, tsp-10, R12B2.6, nspa-1, nep-1, nra-4, chdh-1, srd-61, F23H11.5, prel-3, str-114, cpi-1,
ven-1, ceh-91, srx-105, Y60A3A.24, ceh-85, C50B6.9, gcy-7, srg-48, srbc-24, ttc-1, hrde-2, Y53F4B.43, T04A8.13, idpp-15, nspb-9, ZK795.3, str-47, rnf-5, slc-17.1, Y43F8C.5, R11D1.13, F32D8.4, hcp-3, pqn-73, F10E7.6,
hars-1, F58B4.6, F59A1.6, srlf-31, ppm-1.G, rap-3, C14A6.3, irld-36, ttc-4, sdz-5, srg-50, clc-10, vti-1, ZK973.8, oac-15, F54C8.1, ZK353.9, F27D4.4, ceeh-1, Y105E8A.24, dmsr-2, nspa-3, C09D4.6, nonu-1, glt-6,
C52D10.1, gpx-8, spl-2, T09F3.5, chhy-1, ttr-16, B0207.2, nas-38, nhr-207, F19B10.3, fbxc-40, T08G5.2, phb-1, ref-1, ZK632.11, spon-1, ugt-5, Y11D7A.3, unc-34, stg-2, Y59H11AM.4, F09C6.12, E01G6.1, nspa-7, F36G9.13,
oac-31, elo-5, Y37E11B.2, Y32G9A.2, W04H10.2, gsp-1, paa-1, snf-12, Y87G2A.16, acsd-1, K07F5.15, lig-4, F31E3.6, pals-4, wago-11, sul-1, fbxb-37, B0001.4, Y57G11C.31, gst-43, ZC239.15, T01D1.3, F13A7.14, Y94A7B.11, pars-2,
ets-4, algn-5, F17C11.12, pmk-2, T24H10.1, btb-21, fbxb-46, nhr-43, F47C12.6, Y51H7C.3, C17H11.1, lgc-20, arx-3, rpn-10, cku-70, M163.10, let-711, tps-1, ZC155.4, srw-42, fbxb-8, F54D5.23, cyn-16, pygl-1, Y69A2AR.19,
unc-2, W09C3.7, ttx-7, B0393.8, C06A5.2, idhg-1, srh-159, swt-6, sam-4, F37C4.7, rps-15, ilcr-1, irld-29, aat-6, msp-40, srh-186, tgs-1, pigx-1, F19B2.6, str-14, seu-1, che-11, C05E4.12, F44A2.5, clec-76,
ears-2, dog-1, F15A4.10, osr-1, kin-9, EEED8.13, mpk-2, H20E11.3, gtf-2F2, ser-2, K11D12.6, Y65B4BR.1, pho-14, eif-2Bgamma, sir-2.4, glb-10, C04H5.1, tdo-2, tmbi-4, luc-7L3, nmtn-1, F33C8.2, K09C4.2, cyp-14A5, F25B4.4,
sru-42, rer-1, R08C7.1, Y46G5A.8, B0228.8, Y26D4A.17, rib-2, icpp-55, nfya-2, sru-25, prp-3, srz-95, tbc-20, C53D6.11, C32E8.9, ced-5, C27D9.1, rbm-12, ZK637.15, T24E12.2, F15E6.3, msp-152, W09G12.9, pfd-3, K05B2.2,
ckb-4, gmeb-1, Y73B3A.1, ges-1, larp-5, srb-18, W09B6.4, C49C8.6, npp-27, Y73B3A.16, F16B12.6, Y19D10B.1, clr-1, inx-17, egg-1, F54D8.6, W09D6.1, D1054.5, K07E3.1, F16G10.6, fat-1, kpc-1, rab-30, dao-6, rpa-1,
F45D3.3, nssp-84, che-10, T27A8.7, ZK1010.6, pab-1, fbxc-16, let-767, D1054.19, C17G1.5, nuo-4, mecr-2, C06A1.6, acdh-3, tmem-120, rbm-17, Y75B8A.10, W02D9.8, kcnl-2, F55A11.6, ZC506.1, B0041.1, Y69A2AR.22, C27D8.2, eps-8,
frpr-5, ecps-2, math-34, smp-1, Y48A6C.8, W02H5.11, H03E18.2, nlp-47, ZK1086.3, parp-1, lin-7, T11F9.1, fipr-4, tre-2, AC3.12, fbxb-42, kca-1, shn-1, mob-2, hda-5, larp-1, C13G5.2, clec-123, T20F10.5, gei-1,
fpn-1.1, T28B8.1, T23B3.2, T24D5.4, spn-4, endu-1, trpp-4, nprt-1, Y73B6A.1, Y52B11A.12, clec-145, pos-1, agns-1, C50E3.13, C06A1.7, Y71H2AM.20, K10C3.4, csn-3, ceh-63, C18H7.7, let-502, xrn-1, spe-38, rgef-1, F07D3.3,
mlt-4, K08B5.1, nssp-21, T13C2.2, F57B9.8, Y54G2A.19, VF13D12L.3, mut-7, F18E9.7, tsct-1, C10F3.7, C47A4.1, best-4, T11F8.4, madd-3, K08D12.3, cdh-4, nlp-9, F53B3.6, tsen-2, Y53G8AL.4, F13G3.6, T18D3.5, Y110A2AM.4, ZK1037.6,
tag-51, msp-3, usp-3, cho-1, C04C3.6, ZK945.8, cah-1, tatn-1, K02E10.4, pals-29, Y69F12A.1, cyp-33C12, snr-7, fbxb-68, ZK1055.5, K09C6.9, acdh-13, srab-21, gsr-1, tftc-3, F26B1.1, D1081.6, C27F2.9, osm-10, trpp-1,
cil-7, F46C8.1, spe-42, F36H9.8, C28H8.7, C05G5.3, F19C6.2, srlf-30, rab-14, C45B2.2, F49C12.9, F15A4.2, gclm-1, nrfl-1, nhr-213, rme-2, rde-12, mcrs-1, dbl-1, Y75B8A.19, drd-50, klf-1, F17H10.1, srbc-38, Y51B9A.9,
Y54E2A.5, clec-132, C31H2.14, fbxb-64, B0252.3, F26H11.4, osp-1, ins-8, C48B4.10, lron-14, F10E7.9, fbxa-105, C46C2.2, W08F4.5, T19C4.1, Y44F5A.1, Y39D8A.1, Y39B6A.7, Y22D7AL.11, igcm-2, inx-11, K08D8.7, spe-6, tbc-8, T19B10.12,
zhit-3, Y51A2B.4, amph-1, pbs-7, zyg-1, imb-2, idpb-5, F58A6.1, arrd-21, F36D1.13, srsx-9, K06A5.2, ZC412.5, F41E6.1, srw-77, asp-17, nduf-11, nas-5, kin-35, ekl-7, nep-9, col-115, cyc-2.2, nhr-163, akt-2,
idpp-5, F40E3.7, tag-120, Y57G7A.2, R04F11.5, nspg-7.2, spp-14, str-222, cpt-1, srw-22, msra-1, prmt-7, F02D10.2, K04C1.3, npr-16, F21D5.5, F40G12.5, F26D2.13, ZK1067.3, fdps-1, F43C11.4, Y47H10A.2, ubc-20, ZK1025.8, R03G5.6,
ubc-16, C32D5.7, cdc-25.4, W09G3.1, T21D12.12, ubh-3, F43C9.2, cut-3, flp-23, pir-1, ubxn-2, vha-10, cwc-15, 21ur-12634, C54D2.6, ndc-80, ragc-1, nhr-34, pgph-1, srh-10, gcy-22, hsf-2, C18D1.2, hsb-1, C46C2.7,
cct-1, srh-166, cra-1, crn-7, unc-27, tsp-12, F49C5.7, ctf-8, W05H12.2, gip-2, Y40H7A.2, srw-54, mut-15, exh-1, zipt-3, K05F6.14, T16G12.6, F41G4.5, F25A2.1, D1081.12, emb-27, F37D6.4, rpl-35A, fbxb-105, frpr-16,
Y71F9AL.9, C01H6.8, F58H1.2, sre-50, Y6B3B.3, ZK177.3, C15H11.11, clec-260, gst-44, F01F1.15, ceh-93, F35H12.5, spe-49, C35E7.7, pat-6, mlh-1, pfk-1.2, lact-1, pnn-1, F54D11.4, nssp-22, C05E4.7, rpl-36, dmsr-12, haf-6,
C13F10.7, C09H5.1, F07E5.8, vet-1, C08F11.10, srz-97, W06H8.6, srw-88, F21C10.7, cua-1, F16G10.15, pkc-3, chdp-1, ZK1127.12, M03F8.6, srw-119, scc-3, F11C7.2, Y19D10A.16, smrd-1, zig-13, K10G9.2, ptr-25, gtnt-36, Y82E9BL.6,
pyt-1, trmt-10C.1, oac-17, srm-2, Y59E1B.2, W05F2.3, F28B4.1, C34F6.5, ptpn-22, Y55F3C.4, F07G11.2, ZC434.10, sru-18, C39D10.1, hpo-12, C56C10.6, srab-6, C27A7.3, dsb-2, ptp-4A2, Y46G5A.29, ZK328.6, C26E1.2, aakg-3, R05G6.9,
K08B12.3, srab-14, C34E10.10, nlp-69, ari-2, K01H12.4, K01A2.12, tag-164, F26E4.2, Y37E11AL.9, tmem-145, T20F7.1, sbt-1, fis-2, sptl-2, K10H10.4, psf-2, fasn-1, lurp-1, AC8.10, cav-1, srr-3, Y73F8A.26, cpr-8, C33D9.8,
F48A9.2, Y51H4A.935, clc-8, F08D12.12, C17B7.14, sri-43, mpz-5, arrd-6, F44E7.9, arch-1, his-21, lsm-1, C47E8.9, cest-4, nhr-30, F44E2.3, myrf-2, tmem-138, irld-32, F48A11.4, Y17G9B.8, F08G2.4, lido-6, pgp-6, tyr-1,
lec-12, klp-6, Y73C8C.3, C34C12.1, Y39B6A.32, C40A11.3, clec-49, C49C3.15, srh-82, D1081.3, nhr-131, F46A8.6, T25B6.3, ZK185.1, hpo-7, F52C6.13, sel-10, srh-1, fzo-1, R10E8.3, srh-233, W04C9.2, Y59E9AR.1, strt-10, B0403.5,
C49A1.1, asna-2, phf-30, srh-109, C49F5.3, K09E3.7, Y37E11AM.3, bath-38, let-60, col-129, arrd-13, T16G1.3, mag-1, K07A1.3, lon-8, aha-1, F23H11.4, C15C8.8, sgca-1, tctn-1, pbo-4, lelo-3, C24A3.4, srh-122, mrp-6,
gcy-11, T22F3.8, Y73B6BL.27, F32H5.3, hmp-2, srsx-21, F37C12.14, ZK994.1, F54H5.2, idpb-2, glb-31, lin-17, C26D10.3, him-1, gtsf-1, F44D12.6, mam-4, W10G11.19, fbxa-81, 2L52.1, chkr-2, cdk-7, cyp-43A1, tig-2, Y105C5A.1285,
srh-139, str-102, lin-35, zzz-1, arrd-22, E02H1.6, C38D9.8, C43E11.5, C37C3.2, fndc-1, irld-48, atad-3, F53H2.1, srw-62, lars-2, Y73F8A.13, rpn-11, ugt-44, ipla-3, F12A10.6, H41C03.1, T07F12.1, tgn-38, dpl-1, B0507.6,
acbp-4, Y75B8A.13, mex-5, otpl-6, F15H10.8, pigc-1, ZK757.10, dhs-19, set-6, F14B6.6, gpa-7, C07D10.5, memi-1, fbxa-83, F38B6.4, C33F10.1, W04A4.2, F02E9.3, F28A10.9, nhr-209, Y58A7A.2, prdh-1, clec-184, tbg-1, mrps-28,
F41D3.9, rad-54.L, srxa-9, Y71H2B.11, B0024.18, gst-7, srbc-44, bath-44, his-6, F40G12.10, ola-1, Y59C2A.3, pqn-39, K05C4.7, erh-1, ZC581.7, cyb-1, ndua-2, oig-4, F09C6.11, Y54G2A.41, btb-1, D1005.4, 21ur-14916, msp-32,
nab-1, vps-34, daf-31, hum-10, W06H8.4, col-117, lgc-35, srg-7, rnf-113, R06B10.2, F15H10.12, C25F6.6, ldp-1, C24H12.7, pry-1, lin-8, C44C10.7, T13F3.8, tif-1A, elpc-1, nck-1, H34I24.1, lin-52, C26D10.4, math-24,
F02D10.6, D2005.3, ift-43, ZC443.3, R07B7.9, col-130, mrpl-18, math-35, trpa-2, F56D6.11, pqn-11, C06A6.7, H12D21.10, H32K16.2, fbxc-24, C53B4.3, C36B7.1, srh-5, B0205.5, F02C9.1, F55A3.6, F21C10.4, hpo-13, clec-136, M02D8.3,
Y47G6A.9, emb-30, srbc-50, itm-2, tba-8, math-49, rae-1, T05A7.3, C44B7.11, lgc-52, mps-2, math-4, F26B1.5, F35F11.2, F28H1.5, aph-1, srv-1, ZK1320.3, Y54F10AM.11, T25B6.4, F32D8.12, flp-17, fipr-12, dyf-7, Y17G9A.2,
F10D2.8, pde-12, M04D5.3, R10E12.2, chaf-2, atp-5, gpa-16, mec-9, R09H3.2, K02G10.5, T28H10.2, R10E8.5, bath-27, R09A8.5, elac-2, F28B1.9, Y66H1A.5, C10A4.13, zfp-3, cpna-2, C29F7.2, srx-84, cnnm-4, mif-4, abts-1,
W07G4.8, trpl-3, vwa-8, xpg-1, W02H5.1, Y43C5B.2, gcs-1, F32D8.5, math-6, rps-21, H41C03.2, tag-276, W03C9.6, mnk-1, F49E11.2, atg-9, H25P06.5, srj-23, gst-12, nhr-250, ugt-10, gop-3, ZC155.2, F26F12.4, F53A9.7,
W02D7.11, sptl-3, C34B2.11, metl-2, seb-2, mfsd-13.2, rig-5, lec-1, Y40H4A.2, asp-9, fbxa-118, him-8, C56C10.11, srbc-26, col-60, gst-37, T24C4.3, Y105C5B.1413, ugt-23, nhr-215, ifd-2, tbc-13, hir-1, Y105C5B.8, ima-2
